Gene list: MP_ABNORMAL_VERTEBRAL_ARCH_DEVELOPMENT
Species: Mus musculus
Database: MSigDB 2026.2.Mm, Mammalian Phenotype Ontology
Description: anomalous formation of the posterior projection from the body of a vertebra that encloses the vertebral foramen
Exact source: MP:0005226

Members (25):
Apaf1, Bmper, Chrd, Fkbp8, Foxc2, Gt(ROSA)26Sor, Lasp1, Lmx1a, Lrp6, Nkx3-2, Nog, Pax1, Pdgfc, Pkd1, Rab23, Rai1, Suz12, T, Tbx6, Tgfb2, Traf4, Trpm6, Tulp3, Twsg1, Vangl2
